# Rectal prolapse

Organism: Homo sapiens
Source: Human Phenotype Ontology gene annotations

Protrusion of the rectal mucous membrane through the anus.

Genes with this phenotype in their diseases (62):
- ADAMTS2 (ADAM metallopeptidase with thrombospondin type 1 motif 2): Dermatosparaxis Ehlers-Danlos syndrome (ORPHA:1901, occasional)
- ADAMTSL2 (ADAMTS like 2): Dermatosparaxis Ehlers-Danlos syndrome (ORPHA:1901, occasional)
- BAZ1B (bromodomain adjacent to zinc finger domain 1B): Williams syndrome (ORPHA:904, occasional)
- BCOR (BCL6 corepressor): microphthalmia, syndromic 1 (OMIM:309800)
- BMPR1A (bone morphogenetic protein receptor type 1A): juvenile polyposis syndrome (OMIM:174900, occasional); Juvenile polyposis of infancy (ORPHA:79076, occasional)
- BUD23 (BUD23 rRNA methyltransferase and ribosome maturation factor): Williams syndrome (ORPHA:904, occasional)
- CCBE1 (collagen and calcium binding EGF domains 1): Hennekam lymphangiectasia-lymphedema syndrome 1 (OMIM:235510)
- CEACAM3 (CEA cell adhesion molecule 3): Cystic fibrosis (ORPHA:586, occasional)
- CEACAM6 (CEA cell adhesion molecule 6): Cystic fibrosis (ORPHA:586, occasional)
- CFTR (CF transmembrane conductance regulator): cystic fibrosis (OMIM:219700); Cystic fibrosis (ORPHA:586, occasional)
- CILK1 (ciliogenesis associated kinase 1): Cranioectodermal dysplasia 6 (OMIM:621337, 2/5)
- CLCA4 (chloride channel accessory 4): Cystic fibrosis (ORPHA:586, occasional)
- CLIP2 (CAP-Gly domain containing linker protein 2): Williams syndrome (ORPHA:904, occasional)
- COL1A1 (collagen type I alpha 1 chain): Classical Ehlers-Danlos syndrome (ORPHA:287, occasional)
- COL5A1 (collagen type V alpha 1 chain): Classical Ehlers-Danlos syndrome (ORPHA:287, occasional)
- COL5A2 (collagen type V alpha 2 chain): Classical Ehlers-Danlos syndrome (ORPHA:287, occasional)
- DCTN4 (dynactin subunit 4): Cystic fibrosis (ORPHA:586, occasional)
- DNAJC30 (DnaJ heat shock protein family (Hsp40) member C30): Williams syndrome (ORPHA:904, occasional)
- DYM (dymeclin): Dyggve-Melchior-Clausen disease (OMIM:223800, 1/2)
- EDNRA (endothelin receptor type A): Cystic fibrosis (ORPHA:586, occasional)
- EFEMP1 (EGF-like fibulin extracellular matrix protein 1): cutis laxa, autosomal recessive, type 1d (OMIM:620780, 1/1)
- EIF4H (eukaryotic translation initiation factor 4H): Williams syndrome (ORPHA:904, occasional)
- ELN (elastin): Williams syndrome (ORPHA:904, occasional); Williams-Beuren syndrome (OMIM:194050, frequent)
- FCGR2A (Fc gamma receptor IIa): cystic fibrosis (OMIM:219700)
- FKBP6 (FKBP prolyl isomerase family member 6 (inactive)): Williams syndrome (ORPHA:904, occasional)
- GCLC (glutamate-cysteine ligase catalytic subunit): Cystic fibrosis (ORPHA:586, occasional)
- GSTM3 (glutathione S-transferase mu 3): Cystic fibrosis (ORPHA:586, occasional)
- GTF2I (general transcription factor IIi): Williams syndrome (ORPHA:904, occasional)
- GTF2IRD1 (GTF2I repeat domain containing 1): Williams syndrome (ORPHA:904, occasional)
- GTF2IRD2 (GTF2I repeat domain containing 2): Williams syndrome (ORPHA:904, occasional)
- HFE (homeostatic iron regulator): Cystic fibrosis (ORPHA:586, occasional)
- HMOX1 (heme oxygenase 1): Cystic fibrosis (ORPHA:586, occasional)
- INSR (insulin receptor): Donohue syndrome (OMIM:246200, 1/3); Donohue syndrome (ORPHA:508, occasional)
- KCNN4 (potassium calcium-activated channel subfamily N member 4): Cystic fibrosis (ORPHA:586, occasional)
- LIMK1 (LIM domain kinase 1): Williams syndrome (ORPHA:904, occasional)
- LMNA (lamin A/C): restrictive dermopathy 2 (OMIM:619793, 1/2)
- LTBP4 (latent transforming growth factor beta binding protein 4): cutis laxa with severe pulmonary, gastrointestinal and urinary anomalies (OMIM:613177, 1/4)
- METTL27 (methyltransferase like 27): Williams syndrome (ORPHA:904, occasional)
- MIF (macrophage migration inhibitory factor): Cystic fibrosis (ORPHA:586, occasional)
- MLXIPL (MLX interacting protein like): Williams-Beuren syndrome (OMIM:194050, frequent)
- MYH11 (myosin heavy chain 11): visceral myopathy 2 (OMIM:619350, 1/7)
- NAA10 (N-alpha-acetyltransferase 10, NatA catalytic subunit): microphthalmia, syndromic 1 (OMIM:309800)
- NCF1 (neutrophil cytosolic factor 1): Williams syndrome (ORPHA:904, occasional)
- PRMT7 (protein arginine methyltransferase 7): short stature-brachydactyly-obesity-global developmental delay syndrome (OMIM:617157, 1/1)
- PTEN (phosphatase and tensin homolog): Juvenile polyposis of infancy (ORPHA:79076, occasional)
- RFC2 (replication factor C subunit 2): Williams syndrome (ORPHA:904, occasional)
- RPS6KA3 (ribosomal protein S6 kinase A3): Coffin-Lowry syndrome (OMIM:303600)
- SERPINA1 (serpin family A member 1): Cystic fibrosis (ORPHA:586, occasional)
- SLC11A1 (solute carrier family 11 member 1): Cystic fibrosis (ORPHA:586, occasional)
- SLC26A9 (solute carrier family 26 member 9): Cystic fibrosis (ORPHA:586, occasional)
- SLC6A14 (solute carrier family 6 member 14): Cystic fibrosis (ORPHA:586, occasional)
- SLC9A3 (solute carrier family 9 member A3): Cystic fibrosis (ORPHA:586, occasional)
- SMAD4 (SMAD family member 4): juvenile polyposis syndrome (OMIM:174900, occasional)
- STAT3 (signal transducer and activator of transcription 3): hyper-IgE recurrent infection syndrome 1, autosomal dominant (OMIM:147060, 2/70)
- STK11 (serine/threonine kinase 11): Peutz-Jeghers syndrome (OMIM:175200); Peutz-Jeghers syndrome (ORPHA:2869, occasional)
- STX1A (syntaxin 1A): Williams syndrome (ORPHA:904, occasional); Cystic fibrosis (ORPHA:586, occasional)
- TBL2 (transducin beta like 2): Williams syndrome (ORPHA:904, occasional)
- TGFB1 (transforming growth factor beta 1): cystic fibrosis (OMIM:219700); Cystic fibrosis (ORPHA:586, occasional)
- TMEM270 (transmembrane protein 270): Williams syndrome (ORPHA:904, occasional)
- TNXB (tenascin XB): Classical-like Ehlers-Danlos syndrome type 1 (ORPHA:230839, occasional)
- VPS37D (VPS37D subunit of ESCRT-I): Williams syndrome (ORPHA:904, occasional)
- ZFX (zinc finger protein X-linked): intellectual developmental disorder, X-linked, syndromic 37 (OMIM:301118, 1/18)

Identifier: HP:0002035
Synonyms: Rectum protrudes through anus
Parent terms: is a Abnormal rectum morphology
Child terms with annotated genes: Rectocele (1)
